GOCC_CHROMOSOME_CENTROMERIC_REGION
Homo sapiens, MSigDB 2026.2.Hs, GO cellular component

chromosome, centromeric region

Exact source: GO:0000775

Members (260):
ZNF207, CENPX, ORC2, ERCC6L, HSF1, ATRX, AHCTF1, CENPP, SEC13, CLASP2, KDM4A, MEAF6, CLASP1, G2E3, ANAPC16, BUB1B, H4C15, CENPN, CHAMP1, SMC3, STAG1, SMC6, H4C4, MACROH2A1, KDM4C,
H3Y2, H2AC4, CDCA8, ACTL6B, STAG3, GPATCH11, CLIP1, SUGT1, SGO2, OIP5, NDC80, H4C1, H3Y1, MAD2L1, AURKB, PSEN2, H4C13, ZWINT, DYNC1LI2, PPP2R1A, H4C14, H3-5, PMF1, KNSTRN, ZW10,
H3-3A, H2BC11, SKA2, PINX1, NUF2, SYCP2, CENPS, HELLS, CKAP5, SMARCA5, KAT5, CEBPB, ARID2, SMC1A, ESCO2, FBXO47, SIRT6, KAT8, CENPQ, DYNC1LI1, PPP2CA, LUZP1, CBX1, CHMP1B, BUB1,
MIS12, DSN1, SMARCA4, FBXW11, CTCF, NUP160, SPC25, STAG2, SMC4, ZNF512, DNMT1, KAT2B, FLYWCH1, RANGAP1, H4C2, CHMP4C, TRAPPC12, EZH2, SYCP2L, DAPK3, ACTL6A, CENPO, SKP1, NDE1, SYCP1,
MIS18BP1, PAFAH1B1, MAD1L1, DAXX, AURKA, NGDN, SMC1B, PSEN1, MEIKIN, SMARCD1, IKZF1, SKA3, H4C3, NUP43, INCENP, KAT7, H4C5, RAD21, H4C6, KIF22, TEX14, H3-7, ERCC6L2, CENPA, SMARCE1,
KDM4D, SMARCD2, CHMP4B, SMARCC2, NUP98, MTBP, SPDL1, DYNLL1, ZWILCH, NEK2, CHMP5, SMARCC1, PKHD1, H3-3B, CENPF, PRP4K, H4C11, BRD7, KIF18A, SPAG5, RCC2, DYNC1I1, SMARCB1, CHMP6, H2AC8,
CCNB1, CHRAC1, H4C8, ITGB3BP, BUB3, UHRF2, KIF2C, DCTN2, DNMT3A, APC, NUP85, NOAZFP, ZNF276, REC8, UVRAG, FBXO28, SUV39H2, CDT1, KMT5C, ACTB, GTF2B, RASSF2, PHF2, PBRM1, DCTN4,
SNAI1, CENPT, H4C12, PDS5A, BAZ1B, KNTC1, CENPU, CBX5, MIS18A, SIN3A, DYNLT3, TPR, AURKC, SPC24, CDK11B, FIRRM, MTCL1, CENPK, CENPE, SPOUT1, PPP2R5A, PPP1R12A, NCAPG, CENPV, CHMP4BP1,
CENPW, SS18L1, CHMP3, XPO1, KNL1, HNRNPU, BIRC5, NSL1, PDS5B, NUP107, TTK, H4C9, HJURP, WAPL, NUP133, CHMP1A, CHMP7, SEH1L, NUP37, DSCC1, PPP2CB, PHF10, CDCA5, TOP2A, CHMP2A,
NDEL1, PLK1, SUV39H1, H4C16, ZNF618, DCTN1, C9orf78, PPP2R5C, CDK11A, CENPM, BAZ1A, SYCP3, CENPH, CENPC, PLK2, NCAPD2, FMR1, CENPL, PLK5, CBX3, TP53BP1, SUMO3, CHMP4A, CENPI, CDC20,
SKA1, BOD1, CHMP2B, NCAPD3, SGO1, PLK3, NSMCE1, LRWD1, CFDP1, CENPB
